Joubert syndrome 5
Mus musculus, Rat Genome Database disease ontology annotations

A Joubert syndrome that has material basis in mutation in the CEP290 gene on chromosome 12q21.

Identifier: DOID:0111000
Synonyms: JBTS5
Parent terms: is a Joubert syndrome; is a ocular motility disease; is a kidney disease; is a Muscle Hypotonia
Evidence codes: IAGP association of genotype and phenotype; ISO sequence orthology

Genes annotated directly (1):
- Cep290 (centrosomal protein 290): IAGP from MouseDO; ISO from CTD; ISO from OMIM; 5 more
